TMIE (Homo sapiens): relations recorded in curated interaction databases

TMIE interacts with ANKRD28 (BioGRID) [PMID 32296183]; AQP6 (BioGRID) [PMID 32296183]; C2CD5 (BioGRID) [PMID 33961781]; CLRN1 (BioGRID) [PMID 32296183]; CREB3L1 (BioGRID) [PMID 32296183]; EBP (BioGRID) [PMID 32296183]; FAM210B (BioGRID) [PMID 32296183]; HMOX1 (BioGRID) [PMID 32296183]; JAGN1 (BioGRID) [PMID 32296183]; KRT34 (BioGRID) [PMID 32296183]; KRTAP10-8 (BioGRID) [PMID 32296183]; KRTAP12-3 (BioGRID) [PMID 32296183]; MDFI (BioGRID) [PMID 32296183]; NBPF19 (BioGRID) [PMID 32296183]; NOTCH2NLA (BioGRID) [PMID 32296183]; PLPP6 (BioGRID) [PMID 32296183]; PLPPR2 (BioGRID) [PMID 32296183]; RHBDD1 (BioGRID) [PMID 32296183]; SEC22A (BioGRID) [PMID 32296183]; SLC14A1 (BioGRID) [PMID 32296183]; SUMO1 (BioGRID) [PMID 32296183]; TLCD4 (BioGRID) [PMID 32296183]; TMEM101 (BioGRID) [PMID 32296183]; TMEM11 (BioGRID) [PMID 32296183]; TMEM14B (BioGRID) [PMID 32296183].
TMIE interacts with TMEM242 (BioGRID) [PMID 32296183]; TMEM51 (BioGRID) [PMID 32296183]; TMPPE (BioGRID) [PMID 32296183]; TRIM3 (BioGRID) [PMID 33961781]; VAPA (BioGRID) [PMID 32296183].